Disease: amelogenesis imperfecta type 1A
Species: Homo sapiens
Database: GenCC gene-disease validity submissions
Identifier: MONDO:0007094

Genes (1):
- LAMB3 (laminin subunit beta 3): moderate (autosomal dominant, Ambry Genetics); strong (autosomal dominant, Labcorp Genetics (formerly Invitae)) PMID:23632796 PMID:23958762; strong (semidominant, PanelApp Australia) PMID:7706760 PMID:11023379
